Purpura, Thrombotic Thrombocytopenic
Homo sapiens, Harmonizome dataset CTD Gene-Disease Associations

Link: http://ctdbase.org/detail.go?type=disease&acc=MESH:D011697
Set type: disease
Association: gene-disease associations by manual literature curation
Measurement: association by literature curation

Genes (48):
- ADAMTS13 (ADAM metallopeptidase with thrombospondin type 1 motif 13)
- TFPI (tissue factor pathway inhibitor)
- THBD (thrombomodulin)
- F3 (coagulation factor III, tissue factor)
- MPO (myeloperoxidase)
- IL6 (interleukin 6)
- XBP1 (X-box binding protein 1)
- SYBU (syntabulin)
- EGR1 (early growth response 1)
- IL4 (interleukin 4)
- CASP9 (caspase 9)
- GPM6B (glycoprotein M6B)
- CDH1 (cadherin 1)
- CXCL8 (C-X-C motif chemokine ligand 8)
- F2R (coagulation factor II thrombin receptor)
- CYP2C8 (cytochrome P450 family 2 subfamily C member 8)
- SOD1 (superoxide dismutase 1)
- WNK3 (WNK lysine deficient protein kinase 3)
- BSCL2 (BSCL2 lipid droplet biogenesis associated, seipin)
- CYP2C9 (cytochrome P450 family 2 subfamily C member 9)
- ABCB1 (ATP binding cassette subfamily B member 1)
- HPCAL1 (hippocalcin like 1)
- PRKCB (protein kinase C beta)
- DDIT4L (DNA damage inducible transcript 4 like)
- GSK3B (glycogen synthase kinase 3 beta)
- GSK3A (glycogen synthase kinase 3 alpha)
- BIRC2 (baculoviral IAP repeat containing 2)
- TP53 (tumor protein p53)
- CASP8 (caspase 8)
- TRIM2 (tripartite motif containing 2)
- TGFB1 (transforming growth factor beta 1)
- NR3C1 (nuclear receptor subfamily 3 group C member 1)
- NDNF (neuron derived neurotrophic factor)
- HSPA5 (heat shock protein family A (Hsp70) member 5)
- BTG2 (BTG anti-proliferation factor 2)
- ATF4 (activating transcription factor 4)
- FOSL1 (FOS like 1, AP-1 transcription factor subunit)
- TNFRSF10B (TNF receptor superfamily member 10b)
- TP53BP1 (tumor protein p53 binding protein 1)
- FAS (Fas cell surface death receptor)
- IL1A (interleukin 1 alpha)
- S100A11 (S100 calcium binding protein A11)
- EDN1 (endothelin 1)
- CASP3 (caspase 3)
- WNT5A (Wnt family member 5A)
- CD40LG (CD40 ligand)
- PPP3CA (protein phosphatase 3 catalytic subunit alpha)
- MAPK3 (mitogen-activated protein kinase 3)
